# depression

Organism: Homo sapiens
Source: Harmonizome dataset GeneRIF Biological Term Annotations
Set type: biological term
Association: gene-biological term associations from literature-supported statements describing functions of genes
Measurement: association by literature curation

Form of depression in those MIDDLE AGE with feelings of ANXIETY.. An affective disorder manifested by either a dysphoric mood or loss of interest or pleasure in usual activities. The mood disturbance is prominent and relatively persistent.|Depressive states usually of moderate intensity in contrast with major depression present in neurotic and psychotic disorders.|Marked depression appearing in the involution period and characterized by hallucinations, delusions, paranoia, and agitation.|Severe mental disorder with onset in MIDDLE AGE, marked by withdrawl, abnormal affect, disturbed intellectual processes, and there may be regression. (Experimental Factor Ontology, EFO_0003761)

Genes (249):
NR3C2, NPAS2, PRKCE, CLOCK, IL10, DAO, CNTNAP2, GPX1, PER2, ANKK1, FKBP5, SOD1, PAWR, SLC6A15, SNTB1, HP1BP3, STAU2, NOS2, NFKB1, PTGS2, ITGB1, GLI1, DRD2, NOS1AP, AGT,
ITGA2, GRK2, CHAT, DTNBP1, MAOA, STX1A, IGF2R, TOR1A, GCLM, ACE, POLG, DISC1, CRY2, HSPA4, SLC6A4, OPRM1, PRKN, OXT, RTN4, DKK1, SULT2A1, CRP, GFAP, RGS4, ADRA2A,
CNR1, MAPT, PRKACA, FABP2, P2RX7, IFNA1, ABCB1, LEP, VEGFA, APOE, S100B, CREB1, CX3CL1, GRM3, ADCY8, TIMELESS, RAPGEF3, CHRNA4, IRF1, NGF, CNR2, MAP1B, HTR2A, MIR132, TPH1,
GPT, CRHR1, DRD4, GRM7, CAMK2B, TGFBR3, PLA2G4A, GLS2, CXCL8, CAT, TPH2, TTC9B, HTR3A, IGF1R, L1CAM, CACNA1A, IL6, TP53, TEF, PCLO, CCL2, LEPQTL1, IFNG, TNF, MTOR,
PDE4A, SMPD1, CRH, AVPR1B, CSF2RB, IL18, ICAM1, GALR3, GRIK5, PDE11A, TACR1, SLCO1C1, ANXA2, PYY, APOA4, NCAM1, SGK1, NRXN1, IL1B, IL1A, HTR3B, CTNNB1, SOD2, AKTIP, GRID2,
IDO1, MTHFD1, SYN1, ADCY7, PRNP, PRKACB, GNB3, IL4, CCND1, GRM2, SGCE, SLC6A2, HTR1B, NRG1, EGF, PRKCB, GAD1, BDNF, CACNA1C, LRRK2, NUCB2, OXTR, NOTCH3, ADORA2A, SCD,
GLI2, HTR2C, APC, SNCA, RGS10, ADRB1, DAOA, GDNF, HOMER1, GCLC, MTNR1A, DIO1, POMC, HSD11B1, BSN, NTRK2, SLC6A3, ADCY5, GJA1, ABCA13, AGTR1, GPR39, HTR1D, HMCN1, AR,
NPPB, MTR, CYP2D6, APP, NR3C1, GALR2, AANAT, STAT1, RAI1, MAP2K1, PER3, AKR1C4, MIR1202, FOXP2, GAD2, PPARG, SIRT2, SAT1, MIR182, GRIK3, DGKH, HES6, TOMM40, GSK3B, DPP4,
PDE1A, GAL, PRKAR1A, CR1, PRL, GNAL, CAMK2A, LHPP, COMT, PON1, CHRM2, ENO2, TSPO, CDH1, TTR, FTO, CHGA, AKT1, NF1, PF4, HIF1A, GRIA3, GRIN2B, FMR1, DCANP1,
AVP, CHRNB4, MAOB, ARRB1, TNFRSF1B, GALR1, MCPH1, GHRL, RNF123, PDSS1, WFS1, ASMT, OR7D4, ITGAL, PSMD9, HTR1A, ATF2, NPY, ADRB2, ADAR, HTR5A, MTHFR, CRHBP, TRPV1
